Organism: Homo sapiens
Source: Enrichr library Virus-Host PPI P-HIPSTer 2020
Set type: human proteins that interact, or are predicted to interact, with a virus or viral protein
Resource: http://phipster.org/

Genes (33):
LILRB1, SQSTM1, CTNNB1, PABPC4, ARHGEF4, PABPC1, CD8A, ATM, FN1, B2M, SRC, ITGA4, SFN, LILRB2, YWHAZ, CDK2, YWHAH, MSN, GRB2, BRCA1, YWHAB, EZR, PARP1, EGFR, YWHAG,
STAT3, YWHAE, YWHAQ, CSNK2A1, STAT1, GSK3B, TRIB3, VCP

Set: Human coronavirus 229E nucleocapsid protein (gene: N)
